Osteogenesis Imperfecta and Osteoporosis
Homo sapiens, PanelApp Australia gene panels (green: diagnostic grade; amber: borderline; red: low evidence)

This panel contains genes associated with osteogenesis imperfecta and osteoporosis. It has been compared against the Genomics England PanelApp 'Osteogenesis imperfecta' panel V5.1, with all discrepancies reviewed and resolved (November 2025).

Parent terms: is a Skeletal disorders; Endocrine disorders

Genes on the panel (50):
- ALPL (alkaline phosphatase, biomineralization associated): green, (both monoallelic and biallelic; Hypophosphatasia, adult 146300 (AD, AR); Hypophosphatasia, childhood 241510 AR) PMID:19500388 PMID:23688511
- ANO5 (anoctamin 5): green, (monoallelic; Gnathodiaphyseal dysplasia MIM#166260) PMID:30712070 PMID:15124103
- B3GALT6 (beta-1,3-galactosyltransferase 6): green, (biallelic; Spondyloepimetaphyseal dysplasia with joint laxity, type 1, with or without fractures, MIM# 271640, MONDO:0010075) PMID:23664117 PMID:23664118
- B4GALT7 (beta-1,4-galactosyltransferase 7): green, (biallelic; Ehlers-Danlos syndrome, spondylodysplastic type, 1, MIM#	130070) PMID:26940150
- BMP1 (bone morphogenetic protein 1): green, (biallelic; Osteogenesis imperfecta, type XIII , MIM#614856) PMID:25402547 PMID:22052668
- CASR (calcium sensing receptor): green, (both monoallelic and biallelic (but biallelic mutations cause a more severe disease form); Hyperparathyroidism, neonatal, MIM#	239200; severe hypercalcemia, bone demineralization, multiple fractures) PMID:22620673
- CCDC134 (coiled-coil domain containing 134): green, (biallelic; Osteogenesis imperfecta, type XXII, MIM#619795) PMID:32181939 PMID:34204301
- COL1A1 (collagen type I alpha 1 chain): green, (monoallelic; combined osteogenesis imperfecta and Ehlers-Danlos syndrome 1 MONDO:0030854; Osteogenesis imperfecta type 1 MONDO:0008146) PMID:20301472 PMID:15728585
- COL1A2 (collagen type I alpha 2 chain): green, (monoallelic; Osteogenesis imperfecta type 1 MONDO:0008146; Osteogenesis imperfecta type 2 MONDO:0008147) PMID:20301472 PMID:2897363
- COPB2 (coat protein complex I subunit beta 2): green, (monoallelic; Osteoporosis, childhood- or juvenile-onset, with developmental delay, MIM# 619884) PMID:34450031
- CREB3L1 (cAMP responsive element binding protein 3 like 1): green, (biallelic; Osteogenesis imperfecta, type XVI, 616229) PMID:24079343 PMID:28817112
- CRTAP (cartilage associated protein): green, (biallelic; Osteogenesis imperfecta, type VII MIM#610682) PMID:21955071 PMID:19846465
- EMILIN1 (elastin microfibril interfacer 1): green, (biallelic; arterial tortuosity-bone fragility syndrome MONDO:0971179) PMID:36351433
- ERO1A (endoplasmic reticulum oxidoreductase 1 alpha): amber, (biallelic; Ichthyosis, keratoderma and bone fragility)
- FKBP10 (FKBP prolyl isomerase 10): green, (biallelic; osteogenesis imperfecta type 11 MONDO:0012592; Bruck syndrome MONDO:0017195) PMID:20362275 PMID:20839288
- GORAB (golgin, RAB6 interacting): green, (biallelic; Geroderma osteodysplasticum, MIM#	231070)
- IFITM5 (interferon induced transmembrane protein 5): green, (monoallelic; Osteogenesis imperfecta type V, MIM#610967) PMID:22863190 PMID:22863195
- KDELR2 (KDEL endoplasmic reticulum protein retention receptor 2): green, (biallelic; Osteogenesis imperfecta 21, MIM# 619131) PMID:33053334
- KIF5B (kinesin family member 5B): green, (monoallelic; osteogenesis imperfecta, MONDO:0019019) PMID:37934770
- LRP5 (LDL receptor related protein 5): green, (both monoallelic and biallelic; osteoporosis-pseudoglioma syndrome MONDO:0009820; Osteoporosis MONDO:0005298, LRP5-related) PMID:20034086 PMID:30283887
- MBTPS2 (membrane bound transcription factor peptidase, site 2): green, (x-linked; Osteogenesis imperfecta, type XIX, MIM#	301014) PMID:27380894 PMID:37305034
- MESD (mesoderm development LRP chaperone): green, (biallelic; Osteogenesis imperfecta, type XX, MIM#	618644) PMID:31564437
- MIR2861 (microRNA 2861): red, (both monoallelic and biallelic (but biallelic mutations cause a more severe disease form); osteoporosis MONDO:0005298) PMID:19920351
- NBAS (NBAS subunit of NRZ tethering complex): green, (biallelic; short stature; bone fragility) PMID:27789416 PMID:29955634
- NOTCH2 (notch receptor 2): green, (monoallelic; Hajdu-Cheney syndrome (MIM#102500)) PMID:16773578 PMID:21378985
- NUDT6 (nudix hydrolase 6): red, (biallelic; Osteogenesis imperfecta, MONDO:0019019, NUDT6-related)
- P3H1 (prolyl 3-hydroxylase 1): green, (biallelic; Osteogenesis imperfecta, type VIII, (MIM# 610915)) PMID:17277775 PMID:18566967
- P4HB (prolyl 4-hydroxylase subunit beta): green, (monoallelic; Cole-Carpenter syndrome 1, MIM#112240) PMID:30063094 PMID:29263160
- PHLDB1 (pleckstrin homology like domain family B member 1): amber, (biallelic; Osteogenesis imperfecta, type XXIII, MIM# 620639) PMID:36543534
- PLOD2 (procollagen-lysine,2-oxoglutarate 5-dioxygenase 2): green, (biallelic; Bruck syndrome 2, MIM# 609220) PMID:12881513 PMID:15523624
- PLS3 (plastin 3): green, (x-linked; X-linked osteoporosis with fractures MONDO:0018315) PMID:24088043
- PPIB (peptidylprolyl isomerase B): green, (biallelic; Osteogenesis imperfecta, type IX, MIM# 259440) PMID:19781681 PMID:32392875
- SEC24D (SEC24 homolog D, COPII component): green, (biallelic; Cole-Carpenter syndrome 2, MIM# 616294) PMID:30462379 PMID:27942778
- SERPINF1 (serpin family F member 1): green, (biallelic; Osteogenesis imperfecta, type VI, MIM# 613982) PMID:28689307
- SERPINH1 (serpin family H member 1): green, (biallelic; Osteogenesis imperfecta, type X, MIM#	613848) PMID:33524049
- SGMS2 (sphingomyelin synthase 2): green, (monoallelic; Calvarial doughnut lesions with bone fragility with or without spondylometaphyseal dysplasia MIM#126550) PMID:30779713 PMID:32028018
- SMS (spermine synthase): green, (x-linked; Intellectual developmental disorder, X-linked syndromic, Snyder-Robinson type, MIM# 309583; Syndromic X-linked intellectual disability Snyder type, MONDO:001066) PMID:30237987 PMID:34177437
- SP7 (Sp7 transcription factor): green, (biallelic; Osteogenesis imperfecta type 12, MONDO:0013460; Osteogenesis imperfecta, type XII, OMIM:613849) PMID:20579626 PMID:29382611
- SPARC (secreted protein acidic and cysteine rich): green, (biallelic; Osteogenesis imperfecta, type XVII, MIM# 616507) PMID:26027498 PMID:34462290
- SUCO (SUN domain containing ossification factor): green, (biallelic; Syndromic disease (MONDO:0002254), SUCO-related) PMID:29620724 PMID:20440000
- TAPT1 (transmembrane anterior posterior transformation 1): green, (biallelic; Osteochondrodysplasia, complex lethal, Symoens-Barnes-Gistelinck type (MIM#616897)) PMID:26365339 PMID:36697720
- TENT5A (terminal nucleotidyltransferase 5A): green, (biallelic; Osteogenesis imperfecta, type XVIII, MIM#	617952)
- TMEM38B (transmembrane protein 38B): green, (biallelic; Osteogenesis imperfecta, type XIV , MIM#615066) PMID:23054245 PMID:28323974
- TNFRSF11B (TNF receptor superfamily member 11b): green, (both monoallelic and biallelic; juvenile Paget disease MONDO:0009394; chondrocalcinosis 1 MONDO:0010917) PMID:24743232 PMID:40735895
- TRPV6 (transient receptor potential cation channel subfamily V member 6): green, (biallelic; Hyperparathyroidism, transient neonatal, MIM# 618188) PMID:29861107
- UNC45A (unc-45 myosin chaperone A): green, (biallelic; Osteootohepatoenteric syndrome, MIM# 619377; cholestasis) PMID:29429573
- WNT1 (Wnt family member 1): green, (both monoallelic and biallelic (but biallelic mutations cause a more severe disease form); Osteogenesis imperfecta, type XV, MIM# 615220; Osteoporosis MONDO:0005298) PMID:23499309 PMID:23499310
- WNT11 (Wnt family member 11): green, (monoallelic; Osteoporosis, MONDO:0005298, WNT11-related) PMID:34875064
- WNT4 (Wnt family member 4): red, (unknown; Osteoporosis) PMID:25108526 PMID:26733379
- XYLT2 (xylosyltransferase 2): green, (biallelic; Spondyloocular syndrome MIM#605822) PMID:26027496 PMID:26987875
